IRF6
Homo sapiens, Harmonizome dataset Pathway Commons Protein-Protein Interactions

interferon regulatory factor 6. This gene encodes a member of the interferon regulatory transcription factor (IRF) family. Family members share a highly-conserved N-terminal helix-turn-helix DNA-binding domain and a less conserved C-terminal protein-binding domain. The encoded protein may be a transcriptional activator. Mutations in this gene can cause van der Woude syndrome and popliteal pterygium syndrome. Mutations in this gene are also associated with non-syndromic orofacial cleft type 6. Alternate splicing results in multiple transcript variants.[provided by RefSeq, May 2011] (NCBI Entrez Gene Database, 3664)

Link: http://www.ncbi.nlm.nih.gov/gene/3664
Set type: interacting protein
Association: protein-protein associations from low-throughput or high-throughput protein-protein interaction data
Measurement: association by data aggregation

Genes (17):
- IRF5 (interferon regulatory factor 5)
- CDK4 (cyclin dependent kinase 4)
- LBP (lipopolysaccharide binding protein)
- IRF8 (interferon regulatory factor 8)
- HNF4A (hepatocyte nuclear factor 4 alpha)
- GPS1 (G protein pathway suppressor 1)
- RFX3 (regulatory factor X3)
- COPS6 (COP9 signalosome subunit 6)
- UBC (ubiquitin C)
- BNC2 (basonuclin zinc finger protein 2)
- ONECUT1 (one cut homeobox 1)
- COPS5 (COP9 signalosome subunit 5)
- COPS4 (COP9 signalosome subunit 4)
- ZBTB3 (zinc finger and BTB domain containing 3)
- MID1 (midline 1)
- COPS2 (COP9 signalosome subunit 2)
- TLX2 (T cell leukemia homeobox 2)
